# GRID2-related spinocerebellar ataxia

Organism: Homo sapiens
Source: Rat Genome Database disease ontology annotations
Evidence codes: IAGP association of genotype and phenotype

An autosomal dominant cerebellar ataxia that is characterized by cognitive delay, abnormal eye movements, and hearing loss.

Genes annotated directly (1):
- GRID2 (glutamate ionotropic receptor delta type subunit 2): IAGP from ClinVar; IAGP from ClinVar PMID:25741868; IAGP from ClinVar PMID:28492532

Identifier: DOID:0050988
Parent terms: is a autosomal dominant cerebellar ataxia
